Organism: Caenorhabditis elegans
Source: WormEnrichr library KEGG 2019
Set type: genes taking part in a curated pathway

Genes (12):
bca-1 cah-3 cah-5 cah-6 gdh-1 gln-1 gln-2 gln-3 gln-5 gln-6 nit-1 W07E11.1

Gene set: Nitrogen metabolism
